Organism: Mus musculus
Source: Gene Ontology annotations
Aspect: biological process
Evidence codes: IMP mutant phenotype

Genes annotated directly (1):
- Gata5 (GATA binding protein 5): involved in, IMP (part of aortic valve morphogenesis; occurs in embryo; occurs in outflow tract; part of aortic valve morphogenesis; occurs in embryo) PMID:21633169

GO term: positive regulation of cardiac endothelial to mesenchymal transition
Any process that activates or increases the frequency, rate or extent of cardiac endothelial to mesenchymal trnasition.
Identifier: GO:0062000
Parent terms: is a positive regulation of cell differentiation; is a positive regulation of multicellular organismal process; is a regulation of cardiac endothelial to mesenchymal transition
Regulates: positively regulates cardiac endothelial to mesenchymal transition
